TAOK3 (TAO kinase 3)
Homo sapiens, KEA3, HIPPIE library

Content: binding partners from HIPPIE

Interacting proteins (16):
ATF7, ATM, CTR9, ERN1, HSP90AA1, HSP90AB1, LRRK2, MANF, MAP2K6, NUP98, SEPTIN9, STK26, TAOK1, TAOK3, TRAF2, TRIM25
